Organism: Xenopus tropicalis
Source: Alliance of Genome Resources disease annotations
Evidence codes: IEA electronic annotation

Associated genes (1):
- aldh4a1 (aldehyde dehydrogenase 4 family member A1): implicated via orthology, IEA based on ALDH4A1 (Hsa), Aldh4a1 (Mmu), P5cdh1 (Dme)

Disease: hyperprolinemia type 2
A hyperprolinemia that has material basis in homozygous or compound heterozygous mutation in the pyrroline-5-carboxylate dehydrogenase gene on chromosome 1p36.
Identifier: DOID:0080543
Synonyms: 1 alpha pyrroline-5-carboxylate dehydrogenase deficiency; 1-pyrroline-5-carboxylate dehydrogenase deficiency; deficiency of pyrroline-5-carboxylate reductase; HPII; hyperprolinemia type II; HYRPRO2
Parent terms: is a autosomal recessive disease; is a hyperprolinemia
